microRNA set: prostate gland growth (GO:0060736)
Species: Mus musculus
Database: miEAA, GO Annotations indirect mature

microRNAs (87):
- mmu-miR-1187
- mmu-miR-1198-5p
- mmu-miR-133a-3p
- mmu-miR-144-3p
- mmu-miR-148a-3p
- mmu-miR-152-3p
- mmu-miR-15a-5p
- mmu-miR-17-5p
- mmu-miR-181a-5p
- mmu-miR-184-3p
- mmu-miR-1843a-5p
- mmu-miR-18a-5p
- mmu-miR-1903
- mmu-miR-1949
- mmu-miR-1955-3p
- mmu-miR-19a-3p
- mmu-miR-19b-3p
- mmu-miR-1a-3p
- mmu-miR-1b-5p
- mmu-miR-205-5p
- mmu-miR-207
- mmu-miR-20a-5p
- mmu-miR-214-3p
- mmu-miR-216a-5p
- mmu-miR-217-5p
- mmu-miR-21a-5p
- mmu-miR-23a-5p
- mmu-miR-26a-5p
- mmu-miR-26b-5p
- mmu-miR-28a-5p
- mmu-miR-296-5p
- mmu-miR-297b-3p
- mmu-miR-29a-3p
- mmu-miR-29b-3p
- mmu-miR-301a-3p
- mmu-miR-3065-5p
- mmu-miR-3090-5p
- mmu-miR-329-3p
- mmu-miR-335-3p
- mmu-miR-344d-3p
- mmu-miR-344e-3p
- mmu-miR-346-3p
- mmu-miR-3473a
- mmu-miR-362-3p
- mmu-miR-362-5p
- mmu-miR-365-3p
- mmu-miR-369-3p
- mmu-miR-374b-5p
- mmu-miR-410-3p
- mmu-miR-450b-3p
- mmu-miR-466a-3p
- mmu-miR-466a-5p
- mmu-miR-466b-3p
- mmu-miR-466c-3p
- mmu-miR-466d-3p
- mmu-miR-466e-3p
- mmu-miR-466e-5p
- mmu-miR-466f-3p
- mmu-miR-466f-5p
- mmu-miR-466h-5p
- mmu-miR-466i-3p
- mmu-miR-466j
- mmu-miR-466l-3p
- mmu-miR-466m-3p
- mmu-miR-466m-5p
- mmu-miR-466n-3p
- mmu-miR-466o-3p
- mmu-miR-466p-3p
- mmu-miR-466p-5p
- mmu-miR-466q
- mmu-miR-467f
- mmu-miR-467g
- mmu-miR-486a-5p
- mmu-miR-494-3p
- mmu-miR-499-5p
- mmu-miR-503-5p
- mmu-miR-5101
- mmu-miR-511-3p
- mmu-miR-568
- mmu-miR-664-3p
- mmu-miR-669f-3p
- mmu-miR-669m-3p
- mmu-miR-669m-5p
- mmu-miR-687
- mmu-miR-692
- mmu-miR-696
- mmu-miR-708-5p
